Organism: Homo sapiens
Source: Enrichr library Jensen TISSUES
Set type: genes or proteins expressed in a tissue or cell type
Resource: http://tissues.jensenlab.org/

Genes (9):
CEACAM5, CLEC2A, DCD, EDA, EDARADD, KRT15, KRT7, PIP, PMCH

Gene set: Merocrine_gland
